Organism: Mus musculus
Source: Gene Ontology annotations
Aspect: biological process
Evidence codes: IMP mutant phenotype

Genes annotated directly (2):
- Myo7a (myosin VIIA): acts upstream of or within, IMP PMID:15572405; IMP PMID:9620764
- Rab27a (RAB27A, member RAS oncogene family): acts upstream of or within, IMP PMID:15572405

Further genes annotated to more specific terms (14):
a, Bloc1s3, Bloc1s5, Bloc1s6, Dctn1, Dctn2, Gpr143, Map2k1, Mreg, Myo5a, Rab11a, Rab11b, Rab17, Rab1a

GO term: pigment granule transport
The directed movement of pigment granules into, out of or within a cell, or between cells, by means of some agent such as a transporter or pore.
Identifier: GO:0051904
Synonyms: pigment granule translocation
Parent terms: is a transport; is a pigment granule localization; is a establishment of pigment granule localization
Child terms with annotated genes: melanosome transport (15)
